Set: c5a
Species: Homo sapiens
Database: Harmonizome dataset GeneRIF Biological Term Annotations
Set type: biological term
Association: gene-biological term associations from literature-supported statements describing functions of genes
Measurement: association by literature curation

Genes (38):
- IL22 (interleukin 22)
- CTSD (cathepsin D)
- PLD1 (phospholipase D1)
- CFB (complement factor B)
- THBD (thrombomodulin)
- ELANE (elastase, neutrophil expressed)
- GZMB (granzyme B)
- C4A (complement C4A (Chido/Rodgers blood group))
- CTNNB1 (catenin beta 1)
- ICAM1 (intercellular adhesion molecule 1)
- CTSG (cathepsin G)
- PLCB3 (phospholipase C beta 3)
- RPS19 (ribosomal protein S19)
- CFP (complement factor properdin)
- SPP1 (secreted phosphoprotein 1)
- PLAU (plasminogen activator, urokinase)
- IL6 (interleukin 6)
- TNF (tumor necrosis factor)
- CXCL8 (C-X-C motif chemokine ligand 8)
- C5 (complement C5)
- CPB2 (carboxypeptidase B2)
- IL17A (interleukin 17A)
- CASP8 (caspase 8)
- GC (GC vitamin D binding protein)
- TLR4 (toll like receptor 4)
- MMP9 (matrix metallopeptidase 9)
- CFLAR (CASP8 and FADD like apoptosis regulator)
- SERPINE1 (serpin family E member 1)
- IL6ST (interleukin 6 cytokine family signal transducer)
- MMP1 (matrix metallopeptidase 1)
- HABP2 (hyaluronan binding protein 2)
- SELPLG (selectin P ligand)
- C5AR2 (complement C5a receptor 2)
- C3AR1 (complement C3a receptor 1)
- MAPK14 (mitogen-activated protein kinase 14)
- IL1B (interleukin 1 beta)
- C3 (complement C3)
- C5AR1 (complement C5a receptor 1)
